# Thioguanine

Organism: Homo sapiens
Source: Enrichr library IDG Drug Targets 2022
Set type: protein targets of a drug or compound
Resource: https://drugcentral.org/

Genes (10):
- ABCC4 (ATP binding cassette subfamily C member 4 (PEL blood group))
- ABCC5 (ATP binding cassette subfamily C member 5)
- ADORA3 (adenosine A3 receptor)
- ALOX15 (arachidonate 15-lipoxygenase)
- HPRT1 (hypoxanthine phosphoribosyltransferase 1)
- IMPDH1 (inosine monophosphate dehydrogenase 1)
- IMPDH2 (inosine monophosphate dehydrogenase 2)
- MAPK3 (mitogen-activated protein kinase 3)
- PTGS1 (prostaglandin-endoperoxide synthase 1)
- XDH (xanthine dehydrogenase)
